GO term: phosphatidylinositol-3,4,5-trisphosphate 5-phosphatase activity
Species: Candida dubliniensis CD36
Database: Gene Ontology annotations
Description: 1,2-diacyl-sn-glycero-3-phospho-(1D-myo-inositol-3,4,5-trisphosphate) + H2O = 1,2-diacyl-sn-glycero-3-phospho-(1D-myo-inositol-3,4-bisphosphate) + phosphate.
Identifier: GO:0034485
Parent terms: is a phosphatidylinositol trisphosphate phosphatase activity; is a phosphatidylinositol phosphate 5-phosphatase activity
Aspect: molecular function
Evidence codes: IEA electronic annotation

Genes annotated directly (1):
- CD36_22490 (phosphatidylinositol-3-/phosphoinositide 5-phosphatase): enables, IEA
